Organism: Drosophila melanogaster
Source: FlyEnrichr library GO Biological Process GeneRIF Predicted zscore
Set type: genes predicted for the term from their co-expression with genes already linked to it

Genes (34):
Scm SRPK RecQ5 dom Girdin Blm pds5 tay LIMK1 didum psq ADD1 Vav AP-2alpha eIF4G1 NSD Atx2 kug flfl PolH Fs(2)Ket kis ftz-f1 Bruce Brca2
cno msps rno Asx E(bx) Tao milt Axn mus101

Gene set: pole plasm assembly (GO:0007315)
